# Prominent superficial blood vessels

Organism: Homo sapiens
Source: Human Phenotype Ontology gene annotations

Genes with this phenotype in their diseases (7):
- ALDH18A1 (aldehyde dehydrogenase 18 family member A1): ALDH18A1-related de Barsy syndrome (OMIM:219150, 4/4)
- C1R (complement C1r): Periodontal Ehlers-Danlos syndrome (ORPHA:75392, occasional)
- C1S (complement C1s): Periodontal Ehlers-Danlos syndrome (ORPHA:75392, occasional)
- IPO8 (importin 8): VISS syndrome (OMIM:619472, 1/9)
- LMNA (lamin A/C): Hutchinson-Gilford progeria syndrome (ORPHA:740, very frequent)
- RASA1 (RAS p21 protein activator 1): Parkes Weber syndrome (ORPHA:90307, frequent)
- ZMPSTE24 (zinc metallopeptidase STE24): Hutchinson-Gilford progeria syndrome (ORPHA:740, very frequent); restrictive dermopathy 1 (OMIM:275210, 7/7)

Genes in whose patients this phenotype was looked for and not seen (1):
- LMNA : familial partial lipodystrophy, Dunnigan type (OMIM:151660, 0/1)

Further genes annotated to more specific terms (25):
AEBP1, ANTXR1, ATP6V0A2, ATP6V1A, ATP6V1E1, BANF1, COG4, FLT4, G6PC3, GPR35, LEMD2, MST1, NOTCH3, PDGFRB, PIK3R1, POLR3A, PPARG, PPP1R15B, PTDSS1, PYCR1, SEMA4D, SLC25A24, SLC39A13, TCF4, VEGFC

Identifier: HP:0007394
Synonyms: Prominent superficial vasculature
Parent terms: is a Vascular skin abnormality
Child terms with annotated genes: Prominent superficial veins (29)
